MAPT (Homo sapiens): relations recorded in curated interaction databases (part 1 of 3)

MAPT interacts with A1BG (IntAct) [PMID 35063084]; A2M (IntAct) [PMID 26402096, 35063084]; AAAS (BioGRID) [PMID 36634849]; AAK1 (BioGRID) [PMID 36634849]; AARS1 (IntAct) [PMID 32812023, 35063084]; AASDHPPT (IntAct) [PMID 35063084]; AATF (IntAct/BioGRID/HPRD) [PMID 14697667]; ABAT (IntAct/BioGRID) [PMID 35063084, 36634849]; ABCA5 (IntAct) [PMID 26402096]; ABCF1 (IntAct/BioGRID) [PMID 26269332]; ABCF2 (IntAct) [PMID 26269332]; ABHD10 (BioGRID) [PMID 36634849]; ABI1 (IntAct) [PMID 35063084]; ABI2 (IntAct) [PMID 35063084]; ABL1 (BioGRID/HPRD) [PMID 16014719, 18070606]; ABLIM1 (IntAct) [PMID 35063084]; ABLIM2 (IntAct) [PMID 35063084]; ABLIM3 (IntAct) [PMID 35063084]; ACAA2 (IntAct) [PMID 35063084]; ACACA (IntAct) [PMID 26402096, 35063084]; ACADVL (IntAct) [PMID 35063084]; ACAP2 (IntAct) [PMID 35063084]; ACAT1 (IntAct) [PMID 35063084]; ACAT2 (IntAct) [PMID 35063084]; ACLY (IntAct) [PMID 35063084].
MAPT interacts with ACO2 (IntAct) [PMID 35063084]; ACOT7 (IntAct) [PMID 35063084]; ACOT8 (BioGRID) [PMID 36634849]; ACOT9 (IntAct) [PMID 35063084]; ACP1 (IntAct) [PMID 35063084]; ACSBG1 (IntAct) [PMID 35063084]; ACSL3 (IntAct) [PMID 35063084]; ACSL4 (IntAct) [PMID 35063084]; ACSL6 (IntAct) [PMID 35063084]; ACTA1 (BioGRID) [PMID 19895707]; ACTA2 (IntAct) [PMID 35063084]; ACTB (IntAct/BioGRID/HPRD) [PMID 6304075, 19895707, 21339331, 26269332, 35063084]; ACTBL2 (IntAct/BioGRID) [PMID 26269332, 35063084, 36634849]; ACTC1 (IntAct) [PMID 26269332, 35063084]; ACTG1 (IntAct/BioGRID) [PMID 2115775, 19895707, 26269332, 29382714, 35063084]; ACTL6B (IntAct) [PMID 35063084]; ACTN1 (IntAct) [PMID 21339331, 35063084]; ACTN4 (IntAct) [PMID 35063084]; ACTR1A (IntAct) [PMID 35063084]; ACTR1B (IntAct) [PMID 35063084]; ACTR2 (IntAct) [PMID 35063084]; ACTR3 (IntAct) [PMID 35063084]; ADD1 (IntAct) [PMID 35063084]; ADD2 (IntAct) [PMID 35063084]; ADD3 (IntAct) [PMID 35063084].
MAPT interacts with ADGRG1 (IntAct) [PMID 35063084]; ADH5 (IntAct) [PMID 35063084]; ADRM1 (IntAct) [PMID 35063084]; ADSS2 (IntAct) [PMID 35063084]; AFAP1 (IntAct) [PMID 35063084]; AFDN (IntAct) [PMID 35063084]; AFG3L2 (IntAct) [PMID 35063084]; AFP (IntAct) [PMID 35063084]; AGAP1 (IntAct) [PMID 35063084]; AGAP3 (IntAct) [PMID 35063084]; AGK (IntAct) [PMID 35063084]; AGL (IntAct) [PMID 35063084]; AGO1 (IntAct) [PMID 35063084]; AGPS (IntAct) [PMID 35063084]; AGTPBP1 (IntAct) [PMID 35063084]; AHCY (IntAct) [PMID 35063084]; AHCYL1 (IntAct) [PMID 35063084]; AHCYL2 (IntAct) [PMID 35063084]; AHNAK (IntAct) [PMID 26269332, 35063084]; AHSA1 (IntAct/BioGRID) [PMID 20071522, 35063084]; AHSG (IntAct) [PMID 32812023, 35063084]; AIFM1 (IntAct) [PMID 35063084]; AK1 (IntAct) [PMID 32812023, 35063084]; AK2 (IntAct/BioGRID) [PMID 26496610]; AKR1A1 (IntAct) [PMID 35063084].
MAPT interacts with AKR1B1 (IntAct) [PMID 35063084]; AKR1C1 (IntAct) [PMID 35063084]; AKR7A2 (IntAct) [PMID 35063084]; AKT1 (IntAct/DIP/BioGRID) [PMID 17512525, 18292230, 19014373, 31358653]; AKT2 (IntAct) [PMID 35063084]; ALB (IntAct) [PMID 35063084]; ALCAM (IntAct) [PMID 35063084]; ALDH1A1 (IntAct) [PMID 35063084]; ALDH1B1 (IntAct) [PMID 35063084]; ALDH1L1 (IntAct/BioGRID) [PMID 35063084, 35831314]; ALDH2 (IntAct) [PMID 32812023, 35063084]; ALDH4A1 (IntAct) [PMID 35063084]; ALDH5A1 (IntAct) [PMID 35063084]; ALDH6A1 (IntAct) [PMID 35063084]; ALDH7A1 (IntAct) [PMID 35063084]; ALDH9A1 (IntAct) [PMID 35063084]; ALDOA (IntAct) [PMID 26269332, 35063084]; ALDOC (IntAct) [PMID 35063084]; ALYREF (IntAct) [PMID 35063084]; AMPD2 (IntAct) [PMID 35063084]; AMPH (IntAct/BioGRID) [PMID 23399914, 35063084]; AMT (BioGRID) [PMID 36634849]; ANK2 (IntAct) [PMID 35063084]; ANK3 (IntAct) [PMID 35063084]; ANKFY1 (IntAct) [PMID 35063084].
MAPT interacts with ANKS1A (BioGRID) [PMID 36634849]; ANO6 (IntAct) [PMID 35063084]; ANP32A (IntAct) [PMID 35063084]; ANXA1 (IntAct) [PMID 35063084]; ANXA2 (IntAct) [PMID 21339331, 29636414, 35063084]; ANXA4 (IntAct) [PMID 26402096]; ANXA5 (IntAct/BioGRID) [PMID 29382714, 35063084]; ANXA6 (IntAct) [PMID 29636414, 35063084]; AP1B1 (IntAct) [PMID 26269332, 35063084]; AP1G1 (IntAct) [PMID 35063084]; AP1M1 (IntAct) [PMID 35063084]; AP1S2 (IntAct) [PMID 35063084]; AP2A1 (IntAct) [PMID 35063084]; AP2A2 (IntAct/BioGRID) [PMID 26402096, 35063084, 36634849]; AP2B1 (IntAct) [PMID 35063084]; AP2M1 (IntAct) [PMID 26269332, 32357304, 35063084]; AP2S1 (IntAct) [PMID 35063084]; AP3B2 (IntAct) [PMID 32812023, 35063084]; AP3D1 (IntAct) [PMID 35063084]; AP3M1 (IntAct) [PMID 35063084]; AP3M2 (IntAct) [PMID 35063084]; AP3S1 (IntAct) [PMID 35063084]; APBA1 (IntAct) [PMID 35063084]; APBB1 (IntAct) [PMID 24284412]; APEH (BioGRID) [PMID 36634849].
MAPT interacts with APEX1 (IntAct/BioGRID) [PMID 26269332, 35063084, 36634849]; API5 (IntAct/BioGRID) [PMID 26269332, 35063084, 36634849]; APOBEC3A (BioGRID) [PMID 29382714]; APOE (IntAct/BioGRID/HPRD) [PMID 7566652, 8620924, 9147408, 26402096, 32812023, 32814053]; APP (IntAct/BioGRID) [PMID 11943163, 16446437, 21958963, 32814053, 35063084]; ARCN1 (IntAct) [PMID 35063084]; ARF1 (IntAct) [PMID 35063084]; ARF3 (IntAct/BioGRID) [PMID 29382714, 35063084]; ARF4 (IntAct/BioGRID) [PMID 35063084, 36634849]; ARF5 (IntAct) [PMID 35063084]; ARHGAP12 (IntAct) [PMID 35063084]; ARHGAP21 (IntAct) [PMID 35063084]; ARHGAP23 (IntAct) [PMID 35063084]; ARHGAP35 (IntAct) [PMID 35063084]; ARHGDIA (IntAct) [PMID 35063084]; ARHGEF2 (BioGRID) [PMID 29089450]; ARHGEF40 (HPRD) [PMID 16143467]; ARHGEF7 (IntAct) [PMID 26269332, 35063084]; ARL1 (IntAct) [PMID 35063084]; ARL3 (IntAct) [PMID 35063084]; ARL6IP1 (IntAct) [PMID 35063084]; ARL6IP5 (IntAct) [PMID 35063084]; ARL8A (IntAct) [PMID 35063084]; ARMC1 (IntAct/BioGRID) [PMID 28514442, 33961781]; ARMC8 (IntAct) [PMID 32812023].
MAPT interacts with ARPC1A (IntAct) [PMID 35063084]; ARPC2 (IntAct) [PMID 32812023, 35063084]; ARPC3 (IntAct) [PMID 35063084]; ARPC4 (IntAct) [PMID 32812023, 35063084]; ARPC5 (IntAct) [PMID 35063084]; ARPC5L (IntAct) [PMID 35063084]; ARPP19 (IntAct) [PMID 35063084]; ASAH1 (IntAct) [PMID 35063084]; ASAP2 (IntAct) [PMID 26402096]; ATAD1 (IntAct/BioGRID) [PMID 35063084, 36634849]; ATAT1 (IntAct) [PMID 35063084]; ATF1 (BioGRID) [PMID 26269332]; ATG16L1 (BioGRID) [PMID 37689310]; ATIC (IntAct) [PMID 35063084]; ATL1 (IntAct) [PMID 35063084]; ATM (IntAct) [PMID 35063084]; ATOX1 (IntAct) [PMID 35063084]; ATP11AUN (IntAct) [PMID 26402096]; ATP1A1 (IntAct) [PMID 32357304, 35063084]; ATP1A2 (IntAct) [PMID 35063084]; ATP1A3 (IntAct) [PMID 35063084]; ATP1B1 (IntAct) [PMID 35063084]; ATP1B2 (IntAct) [PMID 35063084]; ATP1B3 (IntAct) [PMID 35063084]; ATP2A2 (IntAct) [PMID 35063084].
MAPT interacts with ATP2B1 (IntAct) [PMID 35063084]; ATP2B4 (IntAct) [PMID 35063084]; ATP5F1A (IntAct) [PMID 35063084]; ATP5F1B (IntAct) [PMID 35063084]; ATP5F1C (IntAct) [PMID 35063084]; ATP5F1D (IntAct) [PMID 35063084]; ATP5F1EP2 (IntAct) [PMID 35063084]; ATP5IF1 (IntAct) [PMID 35063084]; ATP5ME (IntAct) [PMID 35063084]; ATP5MF (IntAct) [PMID 35063084]; ATP5MG (IntAct) [PMID 35063084]; ATP5MK (IntAct) [PMID 35063084]; ATP5PB (IntAct) [PMID 35063084]; ATP5PD (IntAct) [PMID 35063084]; ATP5PF (IntAct) [PMID 35063084]; ATP5PO (IntAct) [PMID 35063084]; ATP6V0A1 (IntAct) [PMID 35063084]; ATP6V0C (IntAct) [PMID 35063084]; ATP6V0D1 (IntAct) [PMID 26402096, 32812023]; ATP6V0D2 (IntAct) [PMID 26402096]; ATP6V1A (IntAct) [PMID 35063084]; ATP6V1D (IntAct) [PMID 35063084]; ATP6V1E2 (IntAct) [PMID 26402096]; ATP6V1H (IntAct) [PMID 32812023, 35063084]; ATP8A1 (IntAct) [PMID 35063084].
MAPT interacts with ATP8B3 (IntAct) [PMID 35063084]; ATXN10 (IntAct) [PMID 35063084]; ATXN2 (IntAct/BioGRID) [PMID 26269332]; BABAM2 (IntAct) [PMID 35063084]; BAG1 (BioGRID) [PMID 17954934, 33961781]; BAG2 (BioGRID) [PMID 33961781]; BAG3 (IntAct) [PMID 35063084]; BAG6 (IntAct/BioGRID) [PMID 26496610]; BAIAP2 (IntAct/BioGRID) [PMID 32357304]; BANF1 (IntAct) [PMID 35063084]; BASP1 (IntAct) [PMID 26269332, 35063084]; BCAP31 (IntAct) [PMID 35063084]; BCAS1 (IntAct) [PMID 26402096]; BCLAF1 (IntAct) [PMID 35063084]; BCS1L (IntAct) [PMID 35063084]; BIN1 (IntAct/BioGRID) [PMID 23399914, 25051234, 26395440, 28755476, 35063084]; BLMH (IntAct) [PMID 35063084]; BNC1 (IntAct) [PMID 35063084]; BOD1L1 (IntAct/BioGRID) [PMID 26269332, 36634849]; BOLA2 (IntAct) [PMID 35063084]; BOLA2B (IntAct) [PMID 35063084]; BRCA1 (BioGRID) [PMID 31750914]; BRK1 (IntAct) [PMID 35063084]; BRPF3 (BioGRID) [PMID 31753913]; BRSK1 (IntAct/BioGRID) [PMID 21985311, 35063084].
MAPT interacts with BRSK2 (BioGRID) [PMID 21985311]; BSG (IntAct) [PMID 35063084]; BTF3 (IntAct) [PMID 35063084]; BTF3L4 (IntAct) [PMID 35063084]; BUB3 (IntAct) [PMID 26269332, 35063084]; BUD31 (IntAct) [PMID 35063084]; BZW1 (IntAct) [PMID 35063084]; C11orf98 (IntAct) [PMID 26269332]; C19orf53 (IntAct/BioGRID) [PMID 26269332, 35063084]; C1QBP (IntAct) [PMID 32812023, 35063084]; C3 (IntAct) [PMID 26402096, 35063084]; C4B (IntAct) [PMID 35063084]; C4B_2 (IntAct) [PMID 35063084]; C7orf50 (IntAct/BioGRID) [PMID 26269332]; C8orf33 (IntAct) [PMID 26269332]; C9orf78 (IntAct/BioGRID) [PMID 26269332]; CA2 (IntAct) [PMID 32812023]; CACNA2D1 (IntAct) [PMID 35063084]; CACYBP (IntAct) [PMID 26269332, 35063084]; CADM1 (IntAct) [PMID 35063084]; CADM2 (IntAct) [PMID 35063084]; CADM3 (IntAct) [PMID 35063084]; CADM4 (IntAct) [PMID 35063084]; CADPS (IntAct) [PMID 35063084]; CALB1 (IntAct) [PMID 35063084].
MAPT interacts with CALD1 (IntAct) [PMID 35063084]; CALM1 (IntAct/BioGRID) [PMID 2123288, 26269332, 29382714, 35063084]; CALM2 (IntAct/BioGRID) [PMID 2123288, 21339331, 26269332, 29382714, 35063084]; CALM3 (IntAct/BioGRID) [PMID 2123288, 26269332, 29382714, 35063084]; CALML5 (IntAct) [PMID 26402096, 35063084]; CALR (IntAct) [PMID 32812023, 35063084]; CALU (IntAct) [PMID 35063084]; CAMK2A (IntAct/BioGRID/HPRD) [PMID 9771888, 17045592, 17512525, 32812023, 36634849]; CAMK2B (IntAct) [PMID 32812023, 35063084]; CAMK2D (IntAct) [PMID 32812023, 35063084]; CAMKV (IntAct) [PMID 35063084]; CAMSAP3 (IntAct) [PMID 35063084]; CAND1 (IntAct) [PMID 35063084]; CANX (IntAct) [PMID 35063084]; CAP1 (IntAct) [PMID 35063084]; CAP2 (IntAct) [PMID 35063084]; CAPN1 (IntAct/BioGRID) [PMID 22535953, 35063084]; CAPN10 (IntAct) [PMID 32814053]; CAPN2 (IntAct/BioGRID) [PMID 14993287, 35063084]; CAPNS1 (IntAct) [PMID 35063084]; CAPRIN1 (IntAct) [PMID 26269332, 35063084]; CAPZA1 (IntAct) [PMID 26269332, 35063084]; CAPZA2 (IntAct) [PMID 26269332, 35063084]; CAPZB (IntAct) [PMID 35063084]; CARHSP1 (IntAct) [PMID 35063084].
MAPT interacts with CARM1 (IntAct) [PMID 35063084]; CARS1 (IntAct/BioGRID) [PMID 35063084, 36634849]; CARS2 (BioGRID) [PMID 36634849]; CASK (IntAct/BioGRID) [PMID 35063084, 36634849]; CASKIN1 (IntAct) [PMID 35063084]; CASP1 (BioGRID/HPRD) [PMID 12888622]; CASP14 (IntAct) [PMID 26402096]; CASP3 (BioGRID/HPRD) [PMID 12888622, 16606369, 22535953]; CASP4 (BioGRID) [PMID 35831314]; CASP6 (BioGRID/HPRD) [PMID 12888622, 15356202]; CASP7 (BioGRID/HPRD) [PMID 12888622]; CASP8 (BioGRID/HPRD) [PMID 12888622]; CBLN1 (IntAct) [PMID 35063084]; CBR1 (IntAct) [PMID 32812023]; CBX3 (IntAct) [PMID 35063084]; CBX5 (IntAct) [PMID 35063084]; CCAR2 (IntAct) [PMID 26269332]; CCDC124 (IntAct/BioGRID) [PMID 26269332, 35063084]; CCDC50 (IntAct) [PMID 35063084]; CCDC6 (IntAct) [PMID 35063084]; CCL18 (IntAct) [PMID 26402096]; CCNF (BioGRID) [PMID 36114006]; CCT2 (IntAct) [PMID 26269332, 35063084]; CCT3 (IntAct) [PMID 26269332, 35063084]; CCT4 (IntAct) [PMID 26269332, 35063084].
MAPT interacts with CCT5 (IntAct) [PMID 26269332, 26402096, 35063084]; CCT6A (IntAct) [PMID 26269332, 35063084]; CCT6B (IntAct) [PMID 35063084]; CCT7 (IntAct) [PMID 26269332, 35063084]; CCT8 (IntAct) [PMID 35063084]; CD200 (IntAct) [PMID 35063084]; CD276 (IntAct) [PMID 35063084]; CD2AP (BioGRID) [PMID 35831314]; CD81 (IntAct) [PMID 35063084]; CD99L2 (IntAct) [PMID 35063084]; CDC37 (IntAct/BioGRID) [PMID 21367866, 35063084]; CDC42 (IntAct/BioGRID) [PMID 35063084, 36634849]; CDC5L (IntAct) [PMID 26269332, 35063084]; CDCA8 (IntAct/BioGRID) [PMID 28514442, 33961781]; CDH2 (IntAct) [PMID 35063084]; CDIPT (IntAct) [PMID 35063084]; CDK1 (IntAct/BioGRID/HPRD) [PMID 1323485, 9614189, 26269332]; CDK2 (BioGRID) [PMID 19014373, 35760815]; CDK5 (IntAct/BioGRID/HPRD) [PMID 9353289, 9614189, 9735171, 10762698, 11943163, 12387894 and 8 more]; CDK5R1 (BioGRID) [PMID 34018922]; CDKN1B (IntAct) [PMID 35063084]; CDS2 (IntAct) [PMID 35063084]; CDV3 (IntAct) [PMID 35063084]; CDY2A (BioGRID) [PMID 29382714]; CDY2B (BioGRID) [PMID 29382714].
MAPT interacts with CELF2 (BioGRID) [PMID 36634849]; CEND1 (IntAct) [PMID 32812023, 35063084]; CENPU (IntAct) [PMID 26269332]; CENPV (BioGRID) [PMID 36634849]; CEP128 (BioGRID) [PMID 36634849]; CEP15 (IntAct) [PMID 35063084]; CEP170 (IntAct/BioGRID) [PMID 26269332, 35063084, 36634849]; CEP350 (IntAct) [PMID 26269332]; CEP41 (IntAct) [PMID 35063084]; CFAP74 (IntAct) [PMID 26402096]; CFHR5 (IntAct) [PMID 26402096]; CFL1 (IntAct) [PMID 26269332, 35063084]; CFL2 (IntAct) [PMID 35063084]; CGGBP1 (IntAct) [PMID 35063084]; CGN (IntAct) [PMID 35063084]; CHCHD1 (IntAct) [PMID 35063084]; CHCHD7 (IntAct) [PMID 35063084]; CHEK1 (BioGRID) [PMID 20159774]; CHEK2 (BioGRID) [PMID 20159774]; CHGA (IntAct) [PMID 26269332]; CHMP1A (IntAct) [PMID 35063084]; CHMP4B (IntAct) [PMID 35063084]; CHMP4C (BioGRID) [PMID 31586073]; CHMP5 (IntAct) [PMID 35063084]; CHMP6 (IntAct) [PMID 35063084].
MAPT interacts with CHORDC1 (IntAct) [PMID 35063084]; CHP1 (IntAct) [PMID 35063084]; CHTOP (IntAct) [PMID 35063084]; CIRBP (IntAct) [PMID 26269332, 35063084]; CISD1 (IntAct) [PMID 35063084]; CISD2 (IntAct) [PMID 35063084]; CKAP4 (IntAct/BioGRID) [PMID 35063084, 36634849]; CKAP5 (IntAct/BioGRID) [PMID 26496610, 35063084]; CKB (IntAct) [PMID 35063084]; CKMT1A (IntAct) [PMID 32812023, 35063084]; CKMT1B (IntAct) [PMID 32812023, 35063084]; CLASP1 (IntAct) [PMID 35063084]; CLASP2 (IntAct) [PMID 35063084]; CLIC4 (IntAct) [PMID 26402096]; CLINT1 (IntAct) [PMID 35063084]; CLIP1 (IntAct) [PMID 26269332]; CLIP2 (IntAct) [PMID 26269332, 35063084]; CLNS1A (IntAct) [PMID 35063084]; CLPP (BioGRID) [PMID 36634849]; CLPTM1 (IntAct) [PMID 35063084]; CLTA (IntAct) [PMID 26269332]; CLTC (IntAct) [PMID 26269332, 35063084]; CLU (BioGRID) [PMID 25051234]; CMAS (IntAct) [PMID 35063084]; CMC1 (IntAct) [PMID 35063084].
MAPT interacts with CNBP (IntAct) [PMID 35063084]; CNDP2 (IntAct) [PMID 32812023, 35063084]; CNN3 (IntAct) [PMID 35063084]; CNOT9 (IntAct) [PMID 26269332]; CNP (IntAct) [PMID 26402096, 35063084]; CNR1 (IntAct) [PMID 35063084]; CNRIP1 (IntAct) [PMID 35063084]; CNTFR (IntAct) [PMID 35063084]; CNTN1 (IntAct) [PMID 35063084]; CNTNAP2 (IntAct) [PMID 35063084]; COG7 (IntAct) [PMID 26269332]; COL18A1 (IntAct) [PMID 35063084]; COPA (IntAct) [PMID 26269332, 35063084]; COPB1 (IntAct) [PMID 35063084]; COPB2 (IntAct) [PMID 35063084]; COPG1 (IntAct) [PMID 35063084]; COPG2 (IntAct) [PMID 35063084]; COPRS (IntAct) [PMID 35063084]; COPS2 (IntAct) [PMID 35063084]; COPS3 (IntAct) [PMID 35063084]; COPS4 (IntAct) [PMID 26269332, 35063084]; COPS5 (IntAct) [PMID 31413325, 35063084]; COPS6 (IntAct) [PMID 35063084]; COPS7A (IntAct) [PMID 35063084]; COPS7B (IntAct) [PMID 35063084].
MAPT interacts with COPS8 (IntAct) [PMID 35063084]; COPZ1 (IntAct) [PMID 35063084]; CORO1A (IntAct/BioGRID) [PMID 35063084, 36634849]; CORO1B (IntAct) [PMID 35063084]; CORO1C (IntAct) [PMID 35063084]; CORO2B (IntAct) [PMID 35063084]; COTL1 (IntAct) [PMID 35063084]; COX4I1 (IntAct) [PMID 35063084]; COX5A (IntAct) [PMID 35063084]; COX5B (IntAct) [PMID 32812023, 35063084]; COX6A1 (IntAct) [PMID 35063084]; COX6B1 (IntAct) [PMID 35063084]; COX6C (IntAct) [PMID 35063084]; COX7A2 (IntAct) [PMID 35063084]; COX7C (IntAct) [PMID 35063084]; CP (IntAct) [PMID 26402096, 35063084]; CPE (IntAct) [PMID 35063084]; CPNE3 (IntAct) [PMID 35063084]; CPSF6 (IntAct) [PMID 35063084]; CPSF7 (IntAct/BioGRID) [PMID 35063084, 36634849]; CPT1B (IntAct) [PMID 35063084]; CRACD (IntAct) [PMID 35063084]; CRBN (IntAct) [PMID 35063084]; CREBBP (BioGRID) [PMID 27383765]; CRIP1 (IntAct) [PMID 35063084].
MAPT interacts with CRIP2 (IntAct) [PMID 35063084]; CRIPT (IntAct) [PMID 35063084]; CRKL (IntAct) [PMID 35063084]; CRMP1 (IntAct) [PMID 35063084]; CRYM (IntAct) [PMID 35063084]; CS (IntAct) [PMID 35063084]; CSDC2 (IntAct) [PMID 35063084]; CSDE1 (IntAct) [PMID 35063084]; CSE1L (IntAct) [PMID 35063084]; CSNK1A1 (IntAct/BioGRID) [PMID 7532213, 9771888, 35063084, 36634849]; CSNK1D (IntAct/BioGRID) [PMID 14761950, 16618118, 17101137, 19014373, 35063084]; CSNK2A1 (IntAct/BioGRID) [PMID 15882073, 35063084]; CSNK2A3 (IntAct) [PMID 35063084]; CSNK2B (IntAct) [PMID 35063084]; CSRP1 (IntAct) [PMID 35063084]; CSTB (IntAct) [PMID 35063084]; CTBP1 (BioGRID) [PMID 36634849]; CTBP2 (IntAct) [PMID 35063084]; CTNNA1 (IntAct) [PMID 35063084]; CTNNA2 (IntAct/BioGRID) [PMID 35063084, 36634849]; CTNNB1 (IntAct/BioGRID) [PMID 35063084, 36634849]; CTNND1 (IntAct) [PMID 35063084]; CTNND2 (IntAct) [PMID 35063084]; CTSD (IntAct/BioGRID) [PMID 9349548, 35063084]; CTTN (IntAct/BioGRID) [PMID 35063084, 36634849].
MAPT interacts with CUEDC2 (IntAct/BioGRID) [PMID 26269332]; CUL1 (IntAct) [PMID 35063084]; CUL2 (IntAct) [PMID 35063084]; CUL3 (IntAct) [PMID 35063084]; CUL5 (IntAct) [PMID 35063084]; CXADR (IntAct) [PMID 35063084]; CXCL12 (IntAct) [PMID 35063084]; CXXC1 (IntAct) [PMID 26269332]; CYB5A (IntAct) [PMID 35063084]; CYB5B (IntAct) [PMID 35063084]; CYB5R3 (IntAct) [PMID 35063084]; CYC1 (IntAct) [PMID 35063084]; CYCS (IntAct) [PMID 35063084]; CYFIP2 (IntAct) [PMID 35063084]; CYRIA (IntAct) [PMID 35063084]; CYRIB (IntAct) [PMID 35063084]; DAD1 (IntAct) [PMID 35063084]; DAG1 (IntAct) [PMID 35063084]; DARS2 (BioGRID) [PMID 36634849]; DBN1 (IntAct) [PMID 35063084]; DBNL (IntAct) [PMID 35063084]; DCD (IntAct) [PMID 35063084]; DCLK1 (IntAct) [PMID 35063084]; DCLK2 (IntAct) [PMID 35063084]; DCP2 (IntAct) [PMID 35063084].
MAPT interacts with DCTN1 (IntAct/BioGRID) [PMID 17932487, 26269332, 26638075, 32814053, 34079125]; DCTN2 (IntAct) [PMID 21339331, 26269332, 35063084]; DCTN5 (IntAct) [PMID 35063084]; DCTN6 (IntAct) [PMID 35063084]; DCX (IntAct) [PMID 35063084]; DDAH1 (IntAct) [PMID 35063084]; DDAH2 (IntAct) [PMID 35063084]; DDB1 (IntAct) [PMID 26269332, 35063084]; DDOST (IntAct) [PMID 35063084]; DDX1 (IntAct) [PMID 26269332, 35063084]; DDX17 (IntAct) [PMID 26269332, 35063084]; DDX19A (IntAct) [PMID 35063084]; DDX21 (IntAct) [PMID 32814053]; DDX39B (IntAct) [PMID 35063084]; DDX3X (IntAct) [PMID 26269332, 35063084]; DDX42 (IntAct) [PMID 35063084]; DDX46 (IntAct) [PMID 35063084]; DDX5 (IntAct) [PMID 26269332, 35063084]; DDX6 (IntAct/BioGRID) [PMID 26269332, 29966762, 35063084]; DEFB126 (IntAct) [PMID 35063084]; DEK (IntAct) [PMID 35063084]; DENR (IntAct/BioGRID) [PMID 28514442, 33961781, 34757590, 35063084]; DGCR8 (IntAct) [PMID 35063084]; DGUOK (IntAct/BioGRID) [PMID 26186194, 28514442, 33961781]; DHCR7 (IntAct) [PMID 35063084].
MAPT interacts with DHRS2 (HPRD) [PMID 16364302]; DHRS7 (IntAct) [PMID 35063084]; DHX15 (IntAct) [PMID 35063084]; DHX29 (BioGRID) [PMID 36634849]; DHX36 (IntAct) [PMID 35063084]; DHX38 (IntAct/BioGRID) [PMID 35063084, 36634849]; DHX9 (IntAct) [PMID 26269332, 35063084]; DIABLO (IntAct) [PMID 35063084]; DIP2B (IntAct) [PMID 35063084]; DLG1 (IntAct) [PMID 35063084]; DLST (IntAct) [PMID 26402096]; DMD (IntAct) [PMID 35063084]; DMTN (IntAct) [PMID 35063084]; DMXL2 (IntAct) [PMID 35063084]; DNAAF2 (IntAct/BioGRID) [PMID 26186194, 28514442, 33961781]; DNAJA1 (IntAct/BioGRID) [PMID 22343013, 26269332, 33972400, 35063084]; DNAJA2 (IntAct) [PMID 26269332, 35063084]; DNAJA4 (IntAct) [PMID 35063084]; DNAJB11 (IntAct) [PMID 35063084]; DNAJB2 (IntAct) [PMID 35063084]; DNAJB6 (IntAct) [PMID 26269332]; DNAJC5 (IntAct) [PMID 35063084]; DNAJC6 (IntAct) [PMID 26269332, 35063084]; DNAJC8 (IntAct) [PMID 35063084]; DNM1 (IntAct) [PMID 32812023, 35063084].
MAPT interacts with DNM1L (IntAct) [PMID 35063084]; DNM2 (IntAct) [PMID 32812023, 35063084]; DNM3 (IntAct) [PMID 35063084]; DNPEP (IntAct) [PMID 35063084]; DOCK2 (IntAct) [PMID 32814053]; DPF3 (IntAct) [PMID 35063084]; DPP3 (IntAct) [PMID 35063084]; DPP7 (IntAct) [PMID 35063084]; DPYSL2 (IntAct) [PMID 35063084]; DPYSL3 (IntAct) [PMID 35063084]; DPYSL4 (IntAct) [PMID 35063084]; DPYSL5 (IntAct) [PMID 35063084]; DRG1 (IntAct) [PMID 26269332, 35063084]; DSG1 (IntAct) [PMID 35063084]; DSP (IntAct) [PMID 35063084]; DSTN (IntAct) [PMID 35063084]; DUSP1 (BioGRID) [PMID 7616230]; DVL1 (BioGRID) [PMID 36634849]; DVL2 (BioGRID) [PMID 36634849]; DVL3 (BioGRID) [PMID 36634849]; DYNC1H1 (IntAct) [PMID 35063084]; DYNC1I2 (IntAct) [PMID 35063084]; DYNLL1 (IntAct) [PMID 26269332, 35063084]; DYNLL2 (IntAct) [PMID 35063084]; DYNLRB1 (IntAct/BioGRID) [PMID 26269332, 35063084].
MAPT interacts with DYRK1A (BioGRID) [PMID 11311121, 17906291]; DYRK2 (BioGRID) [PMID 11311121]; EBF1 (IntAct) [PMID 35063084]; ECH1 (IntAct/BioGRID) [PMID 35063084, 36634849]; ECHS1 (IntAct) [PMID 35063084]; ECPAS (BioGRID) [PMID 36634849]; EDF1 (IntAct/BioGRID) [PMID 26269332, 35063084]; EDIL3 (IntAct) [PMID 35063084]; EEF1A1 (IntAct) [PMID 26269332, 26402096, 35063084]; EEF1A1P5 (IntAct) [PMID 26402096]; EEF1A2 (IntAct) [PMID 26269332, 26402096, 35063084]; EEF1B2 (IntAct) [PMID 35063084]; EEF1D (IntAct) [PMID 35063084]; EEF1E1 (IntAct) [PMID 35063084]; EEF1G (IntAct) [PMID 26269332, 32812023, 35063084]; EEF2 (IntAct) [PMID 26269332, 35063084]; EFHD2 (IntAct) [PMID 35063084]; EFTUD2 (IntAct) [PMID 26269332]; EGFR (IntAct/BioGRID) [PMID 24658140, 25402006, 31980649]; EHD1 (IntAct) [PMID 35063084]; EHD2 (IntAct) [PMID 35063084]; EIF1 (IntAct) [PMID 35063084]; EIF1AX (IntAct) [PMID 35063084]; EIF2A (IntAct) [PMID 26269332]; EIF2AK2 (IntAct) [PMID 26269332].
MAPT interacts with EIF2B4 (IntAct) [PMID 35063084]; EIF2B5 (IntAct) [PMID 35063084]; EIF2S1 (IntAct/BioGRID) [PMID 26269332, 35063084, 36634849]; EIF2S2 (IntAct/BioGRID) [PMID 26269332, 35063084]; EIF2S3 (IntAct/BioGRID) [PMID 26269332, 35063084, 36634849]; EIF3A (IntAct) [PMID 26269332, 35063084]; EIF3B (IntAct) [PMID 35063084]; EIF3C (IntAct) [PMID 35063084]; EIF3D (IntAct) [PMID 35063084]; EIF3E (IntAct) [PMID 26269332, 35063084]; EIF3F (IntAct/BioGRID) [PMID 35063084, 36634849]; EIF3G (IntAct) [PMID 26269332, 35063084]; EIF3H (IntAct) [PMID 35063084]; EIF3I (IntAct) [PMID 26269332, 35063084]; EIF3J (IntAct) [PMID 26269332, 35063084]; EIF3K (IntAct) [PMID 35063084]; EIF3L (IntAct) [PMID 26269332, 35063084]; EIF3M (IntAct) [PMID 35063084]; EIF4A1 (IntAct) [PMID 26269332, 35063084]; EIF4A2 (IntAct) [PMID 32812023, 35063084]; EIF4B (IntAct) [PMID 35063084]; EIF4E (IntAct) [PMID 26269332, 35063084]; EIF4G1 (IntAct) [PMID 26269332, 35063084]; EIF4G2 (IntAct) [PMID 26269332, 35063084]; EIF4H (IntAct) [PMID 35063084].
MAPT interacts with EIF5 (IntAct) [PMID 35063084]; EIF5A (IntAct) [PMID 35063084]; EIF5B (IntAct) [PMID 35063084]; ELAVL1 (IntAct) [PMID 35063084]; ELAVL2 (IntAct) [PMID 35063084]; ELAVL3 (IntAct) [PMID 35063084]; ELAVL4 (IntAct) [PMID 35063084]; ELMO2 (IntAct) [PMID 26269332]; ELMOD2 (IntAct) [PMID 35063084]; ELOA (IntAct/BioGRID) [PMID 26269332]; ELOB (IntAct) [PMID 35063084]; ELOC (IntAct) [PMID 35063084]; EMC1 (IntAct) [PMID 35063084]; EMC2 (IntAct) [PMID 35063084]; EMC8 (IntAct) [PMID 35063084]; EMD (IntAct) [PMID 35063084]; EML4 (IntAct) [PMID 26269332, 35063084]; ENAH (IntAct) [PMID 35063084]; ENO1 (IntAct) [PMID 26269332, 35063084]; ENO2 (IntAct/BioGRID) [PMID 35063084, 36634849]; ENO3 (IntAct) [PMID 35063084]; ENY2 (IntAct) [PMID 35063084]; EP300 (BioGRID) [PMID 20869593, 23962722, 29734651]; EPB41 (IntAct/BioGRID) [PMID 35063084, 36634849]; EPB41L1 (IntAct) [PMID 35063084].
MAPT interacts with EPB41L2 (IntAct) [PMID 35063084]; EPB41L3 (IntAct) [PMID 26402096, 32812023, 35063084]; EPHB2 (IntAct) [PMID 35063084]; EPRS1 (IntAct) [PMID 26269332]; ERC1 (IntAct) [PMID 35063084]; ERGIC1 (IntAct) [PMID 35063084]; ERH (IntAct) [PMID 26269332, 35063084]; ERP29 (IntAct) [PMID 35063084]; ERP44 (IntAct) [PMID 35063084]; ETF1 (IntAct) [PMID 26269332]; ETFA (IntAct) [PMID 35063084]; EVI5L (IntAct) [PMID 35063084]; EWSR1 (IntAct/BioGRID) [PMID 24999758, 26269332, 35063084]; EXOC4 (IntAct) [PMID 35063084]; EXOSC10 (IntAct) [PMID 26269332]; EXOSC6 (IntAct) [PMID 26269332]; EZR (IntAct/BioGRID) [PMID 29568061, 35063084]; F2 (BioGRID) [PMID 15542598]; FABP5 (IntAct) [PMID 35063084]; FABP7 (IntAct) [PMID 35063084]; FAF2 (IntAct) [PMID 35063084]; FAM111B (IntAct) [PMID 26402096]; FAM184B (IntAct) [PMID 35063084]; FAM32A (IntAct) [PMID 35063084]; FAM98B (IntAct) [PMID 26269332, 35063084].
MAPT interacts with FARP1 (IntAct) [PMID 35063084]; FARSA (IntAct) [PMID 26269332, 35063084]; FARSB (IntAct) [PMID 26269332, 35063084]; FASN (IntAct) [PMID 26269332, 35063084]; FAU (IntAct) [PMID 26269332, 35063084]; FBL (IntAct) [PMID 35063084]; FBLL1 (IntAct) [PMID 35063084]; FBXO2 (IntAct) [PMID 26402096, 35063084]; FBXO21 (IntAct) [PMID 35063084]; FBXO30 (IntAct) [PMID 35063084]; FCER1G (IntAct) [PMID 32812023]; FDPS (IntAct) [PMID 35063084]; FEN1 (IntAct) [PMID 26269332]; FGFR3 (IntAct) [PMID 17512525]; FH (IntAct) [PMID 35063084]; FHL1 (IntAct) [PMID 32812023, 35063084]; FIBP (IntAct) [PMID 35063084]; FKBP1A (IntAct/BioGRID) [PMID 30382094, 35063084]; FKBP2 (IntAct) [PMID 35063084]; FKBP3 (IntAct/BioGRID) [PMID 26269332, 35063084]; FKBP4 (IntAct/DIP/BioGRID) [PMID 20133804, 35063084, 35831314]; FKBP5 (IntAct/BioGRID) [PMID 20071522, 30382094, 35244772]; FLG (IntAct) [PMID 26402096]; FLG2 (IntAct) [PMID 26402096, 35063084]; FLII (IntAct) [PMID 35063084].
MAPT interacts with FLNA (IntAct) [PMID 35063084]; FLNB (IntAct) [PMID 35063084]; FLNC (IntAct) [PMID 35063084]; FLOT1 (IntAct) [PMID 35063084]; FMR1 (IntAct) [PMID 26269332]; FN1 (IntAct) [PMID 26402096]; FN3K (IntAct) [PMID 35063084]; FNBP1L (IntAct) [PMID 35063084]; FOXO1 (BioGRID) [PMID 36964488]; FRG1 (IntAct) [PMID 35063084]; FRYL (IntAct) [PMID 35063084]; FSCN1 (IntAct) [PMID 26402096, 35063084]; FSD1 (IntAct) [PMID 35063084]; FSD1L (IntAct) [PMID 35063084]; FSIP2 (IntAct) [PMID 35063084]; FTH1 (IntAct) [PMID 26402096]; FUBP1 (IntAct) [PMID 35063084]; FUS (IntAct/BioGRID) [PMID 26269332, 35063084]; FXR1 (IntAct/BioGRID) [PMID 35063084, 36634849]; FXR2 (IntAct) [PMID 35063084]; FXYD6 (IntAct) [PMID 35063084]; FXYD7 (IntAct) [PMID 35063084]; FYN (IntAct/BioGRID/HPRD) [PMID 9763511, 11826099, 15356202, 16014719, 16115884, 18467332 and 5 more]; G3BP1 (IntAct/BioGRID) [PMID 26269332, 35063084]; G3BP2 (IntAct/BioGRID) [PMID 26269332, 35063084].
MAPT interacts with G6PD (IntAct/BioGRID) [PMID 35063084, 35831314]; GABARAPL2 (IntAct) [PMID 35063084]; GANAB (IntAct) [PMID 35063084]; GAP43 (IntAct) [PMID 26269332, 35063084]; GAPDH (IntAct) [PMID 26269332, 35063084]; GAR1 (IntAct/BioGRID) [PMID 26496610, 35063084]; GARS1 (IntAct) [PMID 35063084]; GART (IntAct) [PMID 35063084]; GAS7 (IntAct) [PMID 32812023]; GATM (BioGRID) [PMID 36634849]; GC (IntAct) [PMID 35063084]; GCN1 (IntAct) [PMID 26269332]; GDA (IntAct) [PMID 35063084]; GDAP1 (IntAct) [PMID 35063084]; GDAP1L1 (IntAct/BioGRID) [PMID 35063084, 36634849]; GDI1 (IntAct) [PMID 35063084]; GDI2 (IntAct) [PMID 35063084]; GDPD1 (IntAct) [PMID 35063084]; GET3 (IntAct) [PMID 35063084]; GFAP (IntAct) [PMID 35063084]; GFOD1 (IntAct) [PMID 35063084]; GFPT1 (BioGRID) [PMID 36634849]; GIT1 (IntAct) [PMID 35063084]; GJA1 (IntAct) [PMID 35063084]; GLG1 (IntAct) [PMID 35063084].
MAPT interacts with GLIPR2 (IntAct) [PMID 35063084]; GLO1 (IntAct) [PMID 35063084]; GLOD4 (IntAct) [PMID 35063084]; GLRX3 (IntAct) [PMID 35063084]; GLS (IntAct) [PMID 32812023]; GLUD1 (IntAct) [PMID 35063084]; GLUL (IntAct) [PMID 35063084]; GLYR1 (IntAct) [PMID 35063084]; GNA11 (IntAct) [PMID 35063084]; GNA13 (IntAct) [PMID 35063084]; GNA14 (IntAct) [PMID 35063084]; GNAI1 (IntAct) [PMID 35063084]; GNAI2 (IntAct) [PMID 35063084]; GNAI3 (IntAct) [PMID 35063084]; GNAO1 (IntAct) [PMID 35063084]; GNAQ (IntAct) [PMID 35063084]; GNAS (IntAct) [PMID 26269332, 35063084]; GNAZ (IntAct) [PMID 35063084]; GNB1 (IntAct/BioGRID) [PMID 26269332, 29382714, 35063084]; GNB2 (IntAct/BioGRID) [PMID 35063084, 36634849]; GNG2 (IntAct) [PMID 35063084]; GNG3 (IntAct) [PMID 35063084]; GNG5 (IntAct) [PMID 35063084]; GNL1 (BioGRID) [PMID 36634849]; GNPDA2 (IntAct) [PMID 35063084].